# regulation of synapse structural plasticity

Organism: Homo sapiens
Source: Harmonizome dataset GO Biological Process Annotations 2023
Set type: biological process
Association: gene-biological process associations from curated gene annotations
Measurement: association by literature curation

Any process that modulates the frequency, rate or extent of synapse structural plasticity. Synapse structural plasticity is a type of cytoskeletal remodeling; this remodeling is induced by stimuli that can lead to long term potentiation and it can be activity-dependent or -independent. Examples of cytoskeletal changes include the formation of new spines and increase in spine size; this can be accompanied by the insertion of greater numbers of glutamate (or other neurotransmitter) receptors into the post-synaptic membrane. (Gene Ontology, GO_0051823)

Genes (5):
- CAMK1 (calcium/calmodulin dependent protein kinase I)
- CAMK2B (calcium/calmodulin dependent protein kinase II beta)
- CTNNA2 (catenin alpha 2)
- FRMPD4 (FERM and PDZ domain containing 4)
- SHANK3 (SH3 and multiple ankyrin repeat domains 3)

Link: http://amigo.geneontology.org/amigo/term/GO_0051823
